# antigen presentation (lipids and proteins) (M28)

Organism: Homo sapiens
Source: Blood transcription modules (Li and others, 2014)

Genes (11):
- CD1E (CD1e molecule)
- CD36 (CD36 molecule (CD36 blood group))
- CCR7 (C-C motif chemokine receptor 7)
- CD1A (CD1a molecule)
- CD1D (CD1d molecule)
- CD1B (CD1b molecule)
- HLA-DRB4 (major histocompatibility complex, class II, DR beta 4)
- HLA-DRB1 (major histocompatibility complex, class II, DR beta 1)
- CD8A (CD8 subunit alpha)
- HLA-DRA (major histocompatibility complex, class II, DR alpha)
- CD1C (CD1c molecule)
